Organism: Homo sapiens
Source: Harmonizome dataset COMPARTMENTS Text-mining Protein Localization Evidence Scores
Set type: cellular component
Association: protein-cellular component associations from automated text-mining of biomedical literature
Measurement: association by text-mining

Genes (1739):
TAC1, NGF, TH, BDNF, SYP, PVALB, CALCA, CALB1, NEFH, NPS, CHAT, MARCHF7, MAP2, NEFM, ENO2, NPY, SEMA3A, ACHE, CALB2, GAD2, SST, GRIA1, TRPV1, GAP43, NTN1,
MAPT, MBP, GFAP, NTF3, GRIN2B, SLC17A6, MAG, GDNF, GRM1, NGFR, TACR1, SLC17A7, MAP1B, VIP, CDK5, NCAM1, GRIN2A, NEFL, KNG1, NES, SYN1, DBH, CCK, CNR1, CNTN2,
GAL, ANK3, PDYN, GRIA4, CNTNAP1, RTN4R, RBFOX3, APP, NFASC, CRH, NRP1, GAD1, NTS, B3GAT1, GPHN, GRM5, SCN8A, OPRM1, INA, RTN4, MAP4, DBN1, CALM1, CALM2, CALM3,
NRCAM, PPP1R9B, NTF4, CNTF, SLC18A3, GNRH1, TRPA1, BCHE, FGF2, FMR1, RAC1, RAC3, CDH2, ROBO2, DLG4, CAMK2G, DPYSL2, SHANK3, FOS, EPHB3, DSCAM, HOMER1, GAN, KCNA2, SEMA3F,
L1CAM, CDC42, DCX, RELN, HCN1, CHGA, POMC, CHRNA4, HTR1A, PNMT, KCNA1, DLG3, AKT1, DNM2, SLC6A1, EPHA4, SLC32A1, GRIA2, FN1, NRG1, EFNA5, OMG, NDUFB11, TNC, GABBR1,
GRIK1, THY1, DLG1, TJP1, SCN10A, TUBA1A, DCC, ARC, PMP22, MPZ, ROBO3, BSN, PSEN1, NMNAT1, SHANK2, P2RX3, PSD, EPHB2, TPH1, TNR, OPN4, SHANK1, CA4, SRC, GRM2,
FYN, STMN2, TRH, TACR2, BCS1L, ICAM5, NRGN, PHF1, PLXNA1, SLC1A6, NEO1, DES, GJD2, RICTOR, PLXNA3, EIF4G2, DNAH8, SDF4, PLXNB1, TECTA, CREB1, PTPRZ1, NRP2, ROBO1, SLC1A2,
SLC6A4, MOG, INS, ANK1, PRNP, SPTBN4, SEMA4D, SOD2, JUN, MGAM, ISL1, GUK1, HTR3A, IGF1, TRPC7, NRTN, NCAN, SRRM1, PLXNA4, CBLN1, KCNC1, NLGN1, SLC17A8, CRMP1, AVP,
MYO5A, SCN3A, CAMK2A, PICK1, SLC1A3, HCN2, GRP, POU4F1, MME, PTN, GRID2, SYNPO, TARDBP, NOTCH1, SEMA3C, GRIA3, DRD2, ACTG1, GSK3B, EFNA2, ACTB, GRIP1, SHH, KCNQ2, DPYSL3,
KCNA4, TRPM8, ALPP, HCRT, RGMA, CASP3, ALB, STAU1, PRX, ALPG, ALPL, S100B, PNPLA6, SLC18A2, SYT1, AIF1, EFNB1, ASCL1, DLGAP1, RCVRN, EPHA5, EPHB1, SEMA3E, APOE, RYK,
DDC, FGF1, GDF5, UBE4B, PTPRD, CD34, MTOR, NRN1, RARS1, SNCB, NEUROD1, EDA, CADM1, LSAMP, LRRK2, CARTPT, CNP, CADM3, GRM4, ADCY2, POU4F2, IGKV1-17, CD44, GRM7, PTPN12,
SMN2, UNC5A, TAP1, EFNB3, TRPC5, PENK, SNCG, ANK2, PTPN11, OXT, CRHR1, LRRC7, PAX6, KIRREL2, ALLC, KCNQ3, ADCYAP1, GRM6, KARS1, GALC, NLGN2, ARTN, ESR1, SPAST, DISC1,
GJB1, PTPA, OPHN1, CA1, HTT, DPYSL5, KCNA6, PNOC, ATF3, ADORA1, ACP3, SEMA3D, UNC5C, COMT, ERBB4, BCAN, HRH3, MARCKS, EFNB2, GLUD2, GLB1, GRN, ST8SIA2, MAPK8, LGALS4,
DECR1, TACR3, TRPC1, CASK, SCG2, FSCN1, UNC5B, NTNG2, SLC6A2, NMNAT2, OLIG2, ARHGAP32, CNTN6, KRT20, SACS, EPHA7, EPHA3, P2RX2, RRAS, COX5A, GLS, HCN4, GLS2, MNX1, DPYSL4,
TSPO, CA13, TNF, NCS1, MAP1A, TIAM1, HRH1, CDH7, PPY, EZR, MTMR2, ITPR1, BAIAP2, DCTN1, GUCY2C, CAST, CDH19, CTNND2, CPEB1, BAG2, VASP, NEXN, CSN1S1, LRPAP1, GYPE,
SCN2A, NPR1, MRGPRD, LIMK1, SLC17A5, NF1, GLUL, MECP2, NGEF, ESR2, GRIN1, GRIN2C, TRPM1, NSF, DMD, SEMA7A, NEUROG1, MAGI2, KIF1A, PTEN, FUT4, SDC2, EMG1, CD68, FBXO17,
YWHAQ, FGFR1, SMN1, GDA, RAB3A, CTTN, SEMA3B, SNAP23, HOMER2, NTM, MEA1, ELAVL3, PARD6A, PKN1, DSCAML1, TAMALIN, KALRN, PPP1R1B, PTPRF, LEP, CRYAB, RHO, NEUROD6, ACE, PAK1,
SEMA6A, BMP7, PTPRS, EHMT1, TRNAU1AP, SEMA5A, NF2, REN, BAG1, RET, PAK3, AGAP2, SEMA5B, EFNA3, PLAT, GLDN, VAMP2, IL1B, RDX, STRN, MSN, TRPC3, ADRA2A, RBM10, KIF5A,
DSE, KCNB2, RTN3, FUS, WNT5A, VAPA, SOX10, SCN9A, DAG1, CDK20, FTL, NTN3, SARS1, BACE1, KCNC2, GPR162, ABAT, FTH1, PISD, ATOH7, CABP1, EMX2, PFN1, PORCN, CNTN4,
GRIN2D, PCDH11Y, RAPH1, HSPA4, SYNPR, PCDH11X, STX1A, PLXND1, TP53, SCGN, DLGAP2, FZD3, TYR, P2RX7, MDK, MRAP, CAMKK2, HDC, NAV2, NT5E, KCNQ5, PFN2, ADA, STAU2, KIF17,
RTN4RL2, KIDINS220, TRPV2, COA8, PACSIN1, MAOA, ARHGEF6, CST7, RAP1GAP, CSAD, CACNA1A, ZIC2, VCAN, STK11, SNCAIP, LAMB2, FGFR2, RND1, SLC16A7, PPFIA1, CA2, PLXNA2, GRID2IP, HSPB1, OTX1,
CAPN2, F2RL1, ACTN2, PTPN3, ITPKA, CACNA1B, CELSR3, PROS1, ARHGEF28, FAAH, LINGO1, CD99, P2RX1, ARF6, EGR2, PLCB4, ITPR3, GPM6A, SNCA, ARHGAP33, SAG, MB, ASIC2, GAL3ST1, SYT2,
IL6, NEUROD2, RGS7, MMP9, LHX3, VAMP1, STRN4, PRL, SLC1A1, NFKBIZ, PPP1R12A, DVL1, RTN4RL1, NKX6-2, TUB, DNTT, PLA2G1B, NEUROG2, IL1RAPL1, PPFIA3, SPG7, AQP4, SEMA6D, DNER, PLP1,
MECOM, KCNAB2, GCG, ELL, KCNMA1, NTNG1, IGF2BP1, NAV1, EMX1, DBX1, LAMA2, MUSK, CAPNS1, NECTIN1, PTPRC, UNC13A, KLF10, KIF3A, CSPG5, DNAJC5, WNT7A, ERBB3, CORT, AACS, CEND1,
ASIC1, SORCS2, SPAG9, NOG, GNB5, TMTC1, APLP2, HAPLN4, EPB41, TBR1, ACAN, MC1R, PFN4, NOS1, SARM1, PRKN, MAPK3, PAFAH1B1, PSENEN, CADM4, FEZF2, MCF2, DRAXIN, PROX1, NEGR1,
FGF8, CD4, NLGN3, KIF5B, APLP1, CST3, HPCA, CNKSR2, PLEK, PRSS12, RYR1, TPM1, TGFB1, TRPC4, ASIC3, C9orf72, ERBB2, GAST, NTRK2, CAMK2B, SLC30A3, IGHMBP2, CTBP2, TPH2, DNM3,
NRSN1, RGS11, NR3C1, CYFIP1, SYN2, PYY, SERPINE2, SLC1A7, CRIPT, DAGLA, RGS7BP, U2SURP, GJA1, UBB, CASP6, LATS1, EIF2AK3, FAT1, NKX2-2, CDH4, MAOB, DLX1, GPRIN1, OPRL1, OXTR,
HRAS, LRRC4, FGF14, PSPN, PALM, ARHGEF7, STXBP1, ANOS1, LRRC4C, BAX, IARS1, KCNC4, FXYD1, SRR, STMN3, SLC24A1, PLXNC1, MSTO1, GNAT3, STAT3, CD86, EN2, KCNJ9, HAPLN1, CX3CR1,
CD177, NEU2, MAPRE3, PTCH1, NLGN4X, NDEL1, SEMA6C, IGLL5, UBC, ARHGAP35, AFDN, KCNC3, HCN3, SPG11, NOS3, MYLK, GHRH, UCN, F8, CAPN1, ADRA2C, ITGB1, CAMK2N2, SPON1, SYN3,
EFNA1, VSX2, CLU, NYX, ARF3, TIAM2, ISL2, SPTAN1, VIM, FRY, CLSTN1, ALS2, TRIM37, FZD1, RAMP1, TYRO3, FEV, ATP2B2, MARK2, SYT4, NTRK1, SDC3, INSR, KIF5C, IQSEC2,
KIF13B, KIF21A, ARHGAP18, AR, LIN7A, BASP1, TSC2, CHGB, RAP2B, STARD13, PTGDS, RPS27A, RASA1, FOXD3, VGF, MLANA, PXN, WNT1, FXR2, MAFK, NPPA, SRGAP3, AANAT, WAS, CA3,
SAR1A, OLIG3, NTSR1, PCNA, GHRL, PANX1, SEMA4A, EGFR, CTSD, AFP, RAB1B, NUMB, PHGDH, EGFLAM, NMNAT3, AMPH, TF, EPB41L2, ST8SIA4, RAC2, SNPH, ELAVL4, PABPC1, NPAS4, VEGFA,
NRXN1, FEZ1, EPS8, FARP2, MCAM, GOT2, RHEB, HNRNPA2B1, DPP6, LMX1A, DDN, LHX4, CHKA, HTR1F, RORA, SLC8A1, FLRT3, RAPGEF2, OGT, DTNBP1, HBA2, ETV4, GALR1, CTSB, UTRN,
RHOQ, PLG, GMFB, TRPV4, NHERF1, EWSR1, TRPC6, LYZ, TFRC, CXCL12, ODC1, LRFN1, LRP8, ABHD6, SYNM, DRP2, KIF1B, AGRP, PRKG1, ATCAY, GARS1, MAPK8IP3, GIT1, KCNJ2, SEPTIN5,
DOCK4, VCP, GALR2, RAB8A, PDE5A, HTR1D, PLXNB2, DNM1, SOX14, MLPH, CTTNBP2, HTR1B, AMIGO3, NETO1, HBA1, CALY, PLXNB3, GFRA1, DSP, SV2A, KRT7, CPEB3, RIMS1, LDLR, DOCK1,
VCL, NPTX1, CLSTN3, GRIK4, PCP4, NCKIPSD, AKAP5, DLL1, PRIMA1, PTGS2, ATXN1, LGI1, KIF2A, NTN4, RAP1GAP2, CNTFR, MAP4K4, DYRK1A, KIF23, UNC13B, KIF21B, PCP2, NPAT, DTNB, CRHR2,
MFN2, BEGAIN, LHX2, AP4M1, DPYS, CBLN2, GSTA3, HNRNPR, CST11, GSTA4, GSTA2, LHB, PHOX2A, GSTA1, LMTK1, MAPK14, EGR1, NXN, HTR5A, SEZ6, DST, ICAM1, BMP2, SCOC, CHODL,
HEXA, LRFN2, LRFN3, OTX2, RPS6KB1, GRM8, CHL1, MICAL1, FEZ2, RAB27A, FEZF1, MMD, TRPM5, CDNF, HPCAL1, SEPTIN7, GSN, PRKAR2B, UBE3A, SP4, TRIM2, TARP, ANKS1B, COBL, SEMA4F,
FOXG1, NDRG1, TNFRSF19, DOCK7, ADGRB1, CDH13, VANGL2, MIR212, CNTN1, APBB1, PITX3, CPLX1, KIRREL3, PAX2, CBLN3, POU4F3, ITGAM, MYCBP2, ARHGEF9, AKR1B1, MYO10, AKAP1, MAPK9, EGR3, MYEF2,
MEGF8, KNDC1, MPP3, CAPRIN1, CSF2, UGT8, MMP2, NCK1, FAT3, SEMG1, SNAP25, CDH1, ADGRL2, FSCN2, KCNJ4, TSN, KRT8, HCRTR1, KIF3C, URGCP, VSNL1, CHRM2, CLDN7, HSPA8, PLK2,
CLDN11, WASL, TRIM3, SALL4, NNAT, ZHX2, SPTB, ADAM10, EPB41L1, PAX3, OPRK1, PDE10A, HAP1, SPTBN1, CNTNAP2, ABHD12, LEPR, KLHL15, DBX2, FERD3L, PTF1A, TNFRSF21, SRF, EEF2K, CBS,
TTR, POU3F1, SLC12A6, REST, MPDZ, EIF4E, SYT3, GAPDH, ATXN3, TNS1, BTBD3, RNASEH2A, FST, NUFIP2, BMP4, ASMT, IFT122, GRIN3A, F2, NEU3, CLDN1, CPNE6, SOX1, AVPR2, LILRA6,
PDE4A, SOX2, RYR3, SEBOX, GJC2, LGALS1, GJC1, PLEKHB1, TANC1, GOT1, ASTN1, ADM, SH3TC2, GRIK2, NCK2, GDAP1, MYCN, DYNC1H1, AP2M1, PSEN2, CPE, LRRC3B, HOMER3, NSG1, WNT2,
SIRPA, RAPSN, GSK3A, ENTPD2, CALCRL, PRLH, ZFR2, TENM2, DCLK1, EDN3, MGLL, SCN1B, TMOD2, CLEC2B, CD83, SLC12A5, SRGAP2, ADAM22, BRSK1, UBE4A, KCNJ3, LAP3, PHYH, EN1, SORT1,
ROBO4, RAX2, CLEC10A, GJB6, CAT, PSMC6, DYRK2, NPTN, TRAPPC4, CABIN1, CALR, MOB4, SPRR1A, RAB17, KCNQ4, GLG1, RTKN, OCM, HLA-B, SCN1A, P2RX4, RASGRP1, BAIAP2L1, HOXB1, DRGX,
CLEC3A, DNAH14, DNAH12, RUFY3, FSCN3, VEZF1, KLHL1, MRO, DNAH9, BDKRB1, JAKMIP1, HDAC9, CSNK2A1, CCL2, SNAP91, SRCIN1, CHMP2B, NAPEPLD, KLF6, MAP3K12, EDN1, AP1M2, CTNS, CDKL5, SDCBP2,
ADAP1, DLX5, PLAAT5, ATG7, SPG21, ACD, SCRG1, TNIK, SYNGAP1, TGOLN2, NKX2-1, CAMK4, PGF, CRK, SPP1, TSPAN7, YIF1B, SLC25A12, MYOG, VAV2, DPP10, PRKD1, MGP, PNMA2, DPP7,
H2BC11, PLCG1, GNA15, TYRP1, ADORA2B, KCNN2, NXF5, ZNF699, JAG1, PTP4A2, PTPN13, ADGRG2, CNTN5, SDCBP, DNAH5, ACRV1, FOLH1, GNA11, TSPAN5, KIFC2, SLITRK2, GFRA3, PPP1R9A, LRFN5, DLGAP3,
SHARPIN, EPHA2, CTNNA2, ATL1, TENM1, ATP11A, FGF12, ADCY8, FAT2, CD79A, HNRNPDL, ITPKB, CALD1, ZC4H2, PRR7, SYT16, CYP46A1, GNAQ, BMP6, CIC, ZDHHC8, SEPTIN6, CACNG5, PDZK1, PRKCG,
RIPK4, PDLIM5, KCNJ12, RPIA, MDGA2, HEPHL1, ARHGAP1, ADCY1, FBXO45, DTNA, CACNA1F, ELMO2, EBF2, IQSEC3, LHX1, SOD1, PRICKLE2, STMN1, PLA2G6, METTL13, PROM1, VLDLR, PALMD, RETREG3, KCNN3,
CNOT2, CACNA1H, PYGB, ADGRL3, PYGL, DOCK9, KCNJ10, KRT18, PYGM, EEF2, ADNP, RAP1B, MAPK10, SEPTIN3, STOM, OPA1, PRDM10, N4BP3, RB1, EDNRA, AGER, S100P, SBF2, GNAZ, TRPV3,
STX1B, SLC8A2, LMTK2, INPP4A, HNRNPK, B2M, KCNB1, RHOD, UBE2K, PTGER4, CTSS, ROCK1, TMEM245, APC, PLPP6, SATB2, ARHGEF25, CDC42BPG, CDC42EP3, PALM3, PALM2AKAP2, GNG7, RASGRF2, GDF7, SLITRK5,
SERF1A, SERF1B, APBA1, TANC2, PPP2R2D, PLEKHA1, ARHGAP39, PIK3AP1, ARHGAP44, DGKB, CRIPAK, PLEKHA2, CDC42EP4, MIR190A, SCRIB, RNASE13, HTR7, DYNLRB1, LRRTM1, KCNG1, NETO2, PTCHD1, NCR3, SSTR4, FBXO33,
DYNLL2, LZTS2, VEZT, PPP1CB, ZDHHC2, DAGLB, DLG2, GABRA1, TLL1, PPM1E, PTK2B, ABI2, PIP4K2B, TAOK2, CUX2, DRD1, PREX2, CPEB2, PPP1CA, HES5, DICER1, SYNGR2, CPLX4, TBX2, ZAN,
ARHGEF4, DGKZ, SORCS3, ZIC1, RASGRF1, TOR1A, ULK3, SLC4A10, IQSEC1, A4GALT, DCAF8, CPLX3, SPTBN2, RAB8B, DGKD, CCKBR, PITPNM2, OPCML, GOPC, ADD1, SNTA1, ADAT3, CTTNBP2NL, STK38, TAF4,
ABI3, ACTBL2, ITGA8, ZMYND19, STX4, LRFN4, GRM3, APPL2, PSD2, BAG5, NHERF4, C19orf12, PATJ, PDE1C, CKAP4, TTL, C8G, OPN1MW, SRGAP1, POLL, MRRF, ATOH1, ERC1, UBA6, ANO2,
TAX1BP3, CYSLTR1, NHERF2, ARR3, SLC67A1, MAPK8IP2, TBKBP1, KLHL17, OPN1LW, DLGAP4, KATNA1, CNGA3, ABI3BP, HUNK, TRIM11, MORN4, FBXO7, CTBS, GABRB2, PAX7, LYPLA1, DOK6, DPEP1, SLC75A1, SHISA9,
MED12, IFI30, PRND, FRMD3, GIT2, NEUROD4, IL16, RAPGEF6, NENF, ZNF804A, CYP4F22, MPHOSPH9, TBL1X, PPP1CC, RAPGEF4, PPM1F, TTYH1, GPR88, SCX, CHRM1, PSIP1, SYBU, KIF26B, ENPP2, CYP19A1,
PITPNM1, LRRC25, BAG3, GKN1, USP9X, NEDD8, DPF1, H1-1, CACNG2, GSE1, PPP2R2A, ACTN1, ARRB1, ABL2, GJA8, ADD3, PRG2, PBK, CCDC88C, PALS1, ULK1, CHRNA5, NRXN3, UCHL3, CHRM4,
SLC16A4, MAPK1IP1L, GKN2, RPL10, CALCB, ESCO2, ANLN, ITM2B, SLC9A5, DAB2IP, COQ7, ANAPC4, PDGFB, CPN1, LBX1, WDFY2, PEX5L, FURIN, LRP5, PARK7, ICA1, TNFSF13B, SLC7A4, AMH, PRKCSH,
MEIS1, COLEC12, ANO1, DEGS2, SDS, CNTN3, UBD, MEOX2, OPTN, GRB2, ACSM2A, PLCB1, GCGR, CFAP410, GBX2, RAB40AL, SETD7, TNIP1, SOCS2, BTC, SNHG12, TPBG, POMT1, CXCL10, RGS12,
MAP1S, AXL, COX17, BTNL2, CDO1, C1S, STOML3, PPEF2, HAPLN2, SYNCRIP, CCR8, CNTNAP4, NEURL1B, FOXO3, CUTA, IRS2, PURA, MYO1D, BCAR1, PTPRT, SLC2A8, KLK15, ENOPH1, PAF1, LIF,
DACT1, TRAK2, HAPLN3, CIB1, SHKBP1, CMC2, PDE1A, ACP4, MITF, RGS8, CCKAR, KCTD12, CLEC2A, CD40, HTN1, PKD1P6, CD80, NBPF15, CA10, NOS1AP, RGS14, MON1A, LCA10, FARP1, GNS,
PTOV1, PPP1R16B, TGS1, CYLD, DMRTA1, SGK1, STK25, SSTR2, CCND2, TULP1, DEK, PCCA, GABBR2, SLC2A1, NMT1, KIAA0319L, NPTX2, DGCR8, RNF31, PTGIR, CXCL8, CANT1, SPIRE2, LRRTM2, NEUROG3,
FOSB, CPLX2, STX12, GPR45, ATP2B4, RNASE10, CPZ, GRPR, NEXMIF, REEP1, ENTREP3, CPEB4, GNG13, UPF3A, AKAP7, IGBP1, ST18, NOTUM, DYNLL1, INPP5J, WDR81, NAT2, GSKIP, PDLIM2, RTN2,
SIX3, FXYD6, ENPEP, FRMPD4, ETV5, LRP12, MDGA1, HMOX2, NOSIP, KCTD8, UPF3B, KCNJ14, DCLK2, BDKRB2, SPRED1, PEX2, HPGDS, ROS1, CST8, CDH8, RNF216, FOXL2, OCM2, EPM2A, ATXN7,
RBPJ, FAIM2, ASPA, CDKL3, ZNF41, SDK2, KLHL2, LY75, SLC4A4, PLOD1, NAGK, BHLHE22, P2RY1, NVL, CRYGD, VPS72, SKOR2, ELSPBP1, PUM2, PLCB3, UNC13C, FADS1, CDC27, DNAJB1, TP53I3,
LHX9, LRRTM4, DNAAF10, PCLO, KHDRBS1, GPR55, MRTFA, CUL3, PITX2, SNAPIN, PDGFRA, ERMN, CELF4, SAA1, CTNNBIP1, MAP3K5, CCR7, JMJD6, RASGEF1B, CHD4, PTH2, NXPH1, RGS9BP, SUCLG2, HSP90AA1,
AHSG, MSLNL, BCL11A, ADO, HNRNPC, SSTR1, ZNF81, NHLRC1, CRABP1, PHB1, AGPS, SORL1, IFNB1, CAMKV, CNIH2, ESS2, LLGL1, HTRA2, SPON2, RAB5A, CACNA1G, DLX2, GHSR, NACC1, STXBP5L,
ESPN, FKTN, PANX3, KLK8, TNFRSF14, BLOC1S5, BRD1, KCNK10, ADGRL1, YME1L1, GPR179, CMKLR1, ASRGL1, KCNAB1

Gene list: neuron projection
A prolongation or process extending from a nerve cell, e.g. an axon or dendrite. (Gene Ontology, GO_0043005)
